synaptic cleft
Danio rerio, Gene Ontology annotations

The narrow gap that separates the presynaptic and postsynaptic membranes, into which neurotransmitter is released.

Identifier: GO:0043083
Parent terms: is a cellular anatomical structure; part of extracellular region
Aspect: cellular component
Evidence codes: IBA biological aspect of ancestor; IEA electronic annotation; ISS sequence or structural similarity

Genes annotated directly (1):
- si:ch211-51h9.6 (si:ch211-51h9.6): located in, ISS; IEA

Genes annotated directly: is active in, IBA (13):
adgrb3, c1ql1, c1ql1l2, c1ql2, c1ql3a, c1ql4a, cbln11, cbln12, cbln17, cbln20, cdh8, si:dkeyp-110c7.4, si:dkeyp-74b6.2
